Sagmatias cruciger: curated Gene Ontology annotations
Source: UniProt-GOA
Evidence codes: ISS sequence or structural similarity

mitochondrial inner membrane (cellular component, GO:0005743)
- MT-CYB (Cytochrome b): located in, ISS
